Growth factor
Homo sapiens, Human Protein Atlas

Genes (129):
- AMH (anti-Mullerian hormone)
- AREG (amphiregulin)
- ARTN (artemin)
- BDNF (brain derived neurotrophic factor)
- BMP1 (bone morphogenetic protein 1)
- BMP10 (bone morphogenetic protein 10)
- BMP15 (bone morphogenetic protein 15)
- BMP2 (bone morphogenetic protein 2)
- BMP3 (bone morphogenetic protein 3)
- BMP4 (bone morphogenetic protein 4)
- BMP5 (bone morphogenetic protein 5)
- BMP6 (bone morphogenetic protein 6)
- BMP7 (bone morphogenetic protein 7)
- BMP8A (bone morphogenetic protein 8a)
- BMP8B (bone morphogenetic protein 8b)
- BTC (betacellulin)
- CCN3 (cellular communication network factor 3)
- CCN6 (cellular communication network factor 6)
- CD320 (CD320 molecule)
- CDNF (cerebral dopamine neurotrophic factor)
- CLEC11A (C-type lectin domain containing 11A)
- CNTF (ciliary neurotrophic factor)
- CRIPTO (cripto, EGF-CFC family member)
- CRIPTO3 (cripto, EGF-CFC family member 3)
- CSF1 (colony stimulating factor 1)
- CSF2 (colony stimulating factor 2)
- CSF3 (colony stimulating factor 3)
- CXCL1 (C-X-C motif chemokine ligand 1)
- CXCL12 (C-X-C motif chemokine ligand 12)
- EFEMP1 (EGF-like fibulin extracellular matrix protein 1)
- EGF (epidermal growth factor)
- EPGN (epithelial mitogen)
- EREG (epiregulin)
- FGF1 (fibroblast growth factor 1)
- FGF10 (fibroblast growth factor 10)
- FGF11 (fibroblast growth factor 11)
- FGF12 (fibroblast growth factor 12)
- FGF14 (fibroblast growth factor 14)
- FGF16 (fibroblast growth factor 16)
- FGF17 (fibroblast growth factor 17)
- FGF18 (fibroblast growth factor 18)
- FGF19 (fibroblast growth factor 19)
- FGF2 (fibroblast growth factor 2)
- FGF20 (fibroblast growth factor 20)
- FGF21 (fibroblast growth factor 21)
- FGF22 (fibroblast growth factor 22)
- FGF23 (fibroblast growth factor 23)
- FGF3 (fibroblast growth factor 3)
- FGF4 (fibroblast growth factor 4)
- FGF5 (fibroblast growth factor 5)
- FGF6 (fibroblast growth factor 6)
- FGF7 (fibroblast growth factor 7)
- FGF8 (fibroblast growth factor 8)
- FGF9 (fibroblast growth factor 9)
- GDF1 (growth differentiation factor 1)
- GDF10 (growth differentiation factor 10)
- GDF11 (growth differentiation factor 11)
- GDF2 (growth differentiation factor 2)
- GDF3 (growth differentiation factor 3)
- GDF5 (growth differentiation factor 5)
- GDF6 (growth differentiation factor 6)
- GDF7 (growth differentiation factor 7)
- GDF9 (growth differentiation factor 9)
- GDNF (glial cell derived neurotrophic factor)
- GFER (growth factor, augmenter of liver regeneration)
- GMFB (glia maturation factor beta)
- GMFG (glia maturation factor gamma)
- GPI (glucose-6-phosphate isomerase)
- HBEGF (heparin binding EGF like growth factor)
- HDGF (heparin binding growth factor)
- HDGFL3 (HDGF like 3)
- HGF (hepatocyte growth factor)
- IGF1 (insulin like growth factor 1)
- IGF2 (insulin like growth factor 2)
- IL11 (interleukin 11)
- IL12A (interleukin 12A)
- IL2 (interleukin 2)
- IL3 (interleukin 3)
- IL34 (interleukin 34)
- IL4 (interleukin 4)
- IL5 (interleukin 5)
- IL6 (interleukin 6)
- IL7 (interleukin 7)
- IL9 (interleukin 9)
- INHA (inhibin subunit alpha)
- INHBA (inhibin subunit beta A)
- INHBB (inhibin subunit beta B)
- INHBC (inhibin subunit beta C)
- INHBE (inhibin subunit beta E)
- KITLG (KIT ligand)
- LEFTY1 (left-right determination factor 1)
- LEFTY2 (left-right determination factor 2)
- LIF (LIF interleukin 6 family cytokine)
- MACC1 (MET transcriptional regulator MACC1)
- MANF (mesencephalic astrocyte derived neurotrophic factor)
- MDK (midkine)
- MIA (MIA SH3 domain containing)
- MSTN (myostatin)
- NGF (nerve growth factor)
- NODAL (nodal growth differentiation factor)
- NRG1 (neuregulin 1)
- NRG2 (neuregulin 2)
- NRG3 (neuregulin 3)
- NRG4 (neuregulin 4)
- NRTN (neurturin)
- NTF3 (neurotrophin 3)
- NTF4 (neurotrophin 4)
- OGN (osteoglycin)
- PDGFA (platelet derived growth factor subunit A)
- PDGFB (platelet derived growth factor subunit B)
- PDGFC (platelet derived growth factor C)
- PDGFD (platelet derived growth factor D)
- PGF (placental growth factor)
- PPBP (pro-platelet basic protein)
- PROK1 (prokineticin 1)
- PSPN (persephin)
- PTN (pleiotrophin)
- TFF1 (trefoil factor 1)
- TGFA (transforming growth factor alpha)
- TGFB2 (transforming growth factor beta 2)
- TGFB3 (transforming growth factor beta 3)
- THBS4 (thrombospondin 4)
- TIMP1 (TIMP metallopeptidase inhibitor 1)
- TYMP (thymidine phosphorylase)
- VEGFA (vascular endothelial growth factor A)
- VEGFB (vascular endothelial growth factor B)
- VEGFC (vascular endothelial growth factor C)
- VEGFD (vascular endothelial growth factor D)
- VGF (VGF nerve growth factor inducible)
